Organism: Mus musculus
Source: miEAA, miRBase Seed family mature

microRNAs (1):
- mmu-miR-7057-3p

microRNA set: AAUUUGA
